GO term: peroxisome
Species: Arabidopsis thaliana
Database: Gene Ontology annotations
Description: A small organelle enclosed by a single membrane, and found in most eukaryotic cells. Contains peroxidases and other enzymes involved in a variety of metabolic processes including free radical detoxification, lipid catabolism and biosynthesis, and hydrogen peroxide metabolism.
Identifier: GO:0005777
Parent terms: is a microbody
Child terms with annotated genes: peroxisomal membrane (43); peroxisomal matrix (9); glyoxysome (12)
Aspect: cellular component
Evidence codes: EXP inferred from experiment; HDA high-throughput direct assay; IBA biological aspect of ancestor; IDA direct assay; IEA electronic annotation; IPI physical interaction; ISS sequence or structural similarity; NAS non-traceable author statement; TAS traceable author statement

Genes annotated directly (291):
- 4CL8: is active in, IBA | located in, IDA PMID:31688904; IEA
- AACT1: located in, EXP PMID:17120136; IEA
- AAE1: is active in, IBA | located in, IDA PMID:19329564; IEA
- AAE14: located in, IDA PMID:20150517
- AAE18: is active in, IBA | located in, IDA PMID:19043666; IEA
- AAE5: is active in, IBA | located in, HDA PMID:17951448; IDA PMID:24130194; IEA
- AAE7: is active in, IBA | located in, IDA PMID:15533942; HDA PMID:17951448; IDA PMID:31874860; IEA
- ABCD1: located in, IDA PMID:12065405
- ABCG32: located in, HDA PMID:28887381
- ACAT2: located in, EXP PMID:17120136; HDA PMID:17951448; IEA
- ACD32.1: located in, HDA PMID:17951448
- ACX1 (acyl-CoA oxidase 1): is active in, IBA | located in, IDA PMID:17172287; IEA; ISS PMID:10571860
- ACX2: is active in, IBA | located in, IEA; ISS PMID:10571860
- ACX4: is active in, IBA | located in, IDA PMID:10212254; HDA PMID:17951448; EXP PMID:31064880; IEA
- AGD11: located in, IDA PMID:22116655
- AGT: is active in, IBA | located in, IDA PMID:11309139; HDA PMID:17951448; EXP PMID:24505423; IEA
- AIM1: is active in, IBA | located in, HDA PMID:17951448; IDA PMID:28045983; IEA
- ALB3: located in, HDA PMID:28887381
- ALDH10A9: located in, HDA PMID:17951448; EXP PMID:21053011; IDA PMID:24130194; EXP PMID:27725774; 1 more
- AOAT2: located in, IDA PMID:12154131; HDA PMID:17951448; IEA; ISS PMID:12631323
- APEM9: is active in, IBA | located in, IDA PMID:21487094
- APX3: located in, HDA PMID:17951448; IDA PMID:20215589
- APX5: located in, IDA PMID:29877633
- ARC5: is active in, IBA | located in, IDA PMID:20179140; IEA
- ASP1: located in, HDA PMID:28887381
- ASP3: located in, IDA PMID:12154131; HDA PMID:17951448
- AT1G01710: located in, HDA PMID:17951448
- AT1G04290: located in, HDA PMID:17951448
- AT1G07660 (Histone superfamily protein): located in, HDA PMID:28887381
- AT1G07820: located in, HDA PMID:28887381
- AT1G13460 (Protein phosphatase 2A regulatory B subunit family protein): located in, IDA PMID:19672620; EXP PMID:25489022; IEA
- AT1G21770: located in, HDA PMID:17951448
- AT1G22470: is active in, IBA | located in, ISS; IEA
- AT1G26930: located in, IDA PMID:12154131
- AT1G29120: located in, IDA PMID:24130194
- AT1G31690: located in, ISS; IEA
- AT1G31710: located in, IDA PMID:23915037; IEA
- AT1G31910: is active in, IBA | located in, IDA PMID:21655959; IEA
- AT1G35210: located in, ISS; IEA
- AT1G49350: located in, IDA PMID:31907295; IEA
- AT1G50510: located in, IDA PMID:19329564; IDA PMID:31907295; IEA
- AT1G72240: is active in, IBA | located in, ISS; IEA
- AT1G74910: located in, IDA PMID:12154131
- AT1G77540: located in, IDA PMID:19329564; IEA
- AT2G18630 (transmembrane protein, putative (DUF677)): located in, IDA PMID:12154131
- AT2G26210: located in, HDA PMID:28887381
- AT2G26230: is active in, IBA | located in, HDA PMID:17951448; IEA
- AT2G26500: located in, HDA PMID:28887381
- AT2G26730 (Leucine-rich repeat protein kinase family protein): located in, HDA PMID:28887381
- AT2G26750: located in, HDA PMID:28887381
- AT2G27130: located in, HDA PMID:28887381
- AT2G27650: located in, HDA PMID:28887381
- AT2G27680: located in, HDA PMID:28887381
- AT2G27710: located in, HDA PMID:28887381
- AT2G27720: located in, HDA PMID:28887381
- AT2G27730: located in, HDA PMID:28887381
- AT2G28120: located in, HDA PMID:28887381
- AT2G28680: located in, HDA PMID:28887381
- AT2G28720: located in, HDA PMID:28887381
- AT2G28940: located in, HDA PMID:28887381
- AT2G29150: located in, HDA PMID:28887381
- AT2G29290: located in, HDA PMID:28887381
- AT2G29300: located in, HDA PMID:28887381
- AT2G29310: located in, HDA PMID:28887381
- AT2G29340 (NAD-dependent epimerase/dehydratase family protein): located in, HDA PMID:28887381
- AT2G29370: located in, HDA PMID:28887381
- AT2G29590: located in, IDA PMID:19329564
- AT2G30060: located in, HDA PMID:28887381
- AT2G30695: located in, HDA PMID:28887381
- AT2G30740: located in, HDA PMID:28887381
- AT2G30930: located in, HDA PMID:28887381
- AT2G31390: located in, HDA PMID:28887381
- AT2G31610: located in, HDA PMID:28887381
- AT2G31670 (Stress responsive alpha-beta barrel domain protein): located in, HDA PMID:17951448; IDA PMID:24130194; HDA PMID:28887381; IEA
- AT2G31725: located in, HDA PMID:28887381
- AT2G31790: located in, HDA PMID:28887381
- AT2G31810: located in, IDA PMID:28388946; IEA
- AT2G32060: located in, HDA PMID:28887381
- AT2G42490: colocalizes with, IDA PMID:28992128 | located in, IDA PMID:19329564; IDA PMID:23915037; IEA
- AT2G42520: located in, HDA PMID:17951448
- AT3G01980: located in, HDA PMID:17951448
- AT3G02360: located in, HDA PMID:17951448; IDA PMID:26941195; IPI with AT3G02360 PMID:26941195; IEA
- AT3G15290: located in, HDA PMID:17951448
- AT3G20530 (Protein kinase superfamily protein): is active in, IBA | located in, IDA PMID:28045983
- AT3G45930: located in, HDA PMID:28887381
- AT3G46320: located in, HDA PMID:28887381
- AT3G46410: located in, IDA PMID:12154131
- AT3G48140: located in, IDA PMID:19329564
- AT3G50170: located in, IDA PMID:28352967
- AT3G51660: located in, HDA PMID:17951448; IDA PMID:33798552
- AT3G53730: located in, HDA PMID:28887381
- AT3G54250: located in, ISS; IEA
- AT3G55290: located in, HDA PMID:17951448; IDA PMID:24130194
- AT3G55310: located in, IDA PMID:29877633
- AT3G56460: located in, IDA PMID:19329564
- AT3G58510: located in, HDA PMID:17951448
- AT3G60680: located in, HDA PMID:21908688
- AT3G61200: located in, IDA PMID:19329564
- AT4G02340: located in, HDA PMID:17951448
- AT4G04320: located in, IDA PMID:19329564
- AT4G05160: located in, IDA PMID:15677481; HDA PMID:17951448; IEA
- AT4G12735: located in, IDA PMID:28045983
- AT4G13540: located in, IDA PMID:30911018
- AT4G16330: located in, IDA PMID:12154131
- AT4G16770: located in, IDA PMID:12154131
- AT4G17520: located in, HDA PMID:17951448
- AT4G19010: is active in, IBA | located in, IDA PMID:24838974; IEA
- AT4G36100: located in, IDA PMID:12154131
- AT5G03100: located in, IDA PMID:28045983
- AT5G11910: located in, IDA PMID:19329564
- AT5G17380: is active in, IBA | located in, IDA PMID:34902195
- AT5G18910: located in, IDA PMID:12154131
- AT5G20810: located in, IDA PMID:12154131
- AT5G24240: is active in, IBA | located in, IDA PMID:12154131
- AT5G38590: located in, IDA PMID:28352967
- AT5G44250: located in, IDA PMID:19329564
- AT5G48370: located in, IDA PMID:12154131
- AT5G51620: located in, IDA PMID:28352967
- AT5G53570: located in, EXP PMID:24505423; IEA
- AT5G59690: located in, HDA PMID:28887381
- AT5G59970: located in, HDA PMID:28887381
- AT5G63380: located in, IDA PMID:15677481; IEA
- AT5G65300: is active in, IBA | located in, IDA PMID:33281837; IEA
- AT5G65400: located in, IDA PMID:19329564
- ATCOAE: located in, IDA PMID:19329564; HDA PMID:28887381; IEA
- ATMS1: located in, HDA PMID:17951448; IDA PMID:24130194
- ATOZI1 (monopolar spindle protein (DUF1138)): located in, HDA PMID:17951448
- AXL: located in, IDA PMID:12154131
- AXS1: located in, HDA PMID:28887381
- BGLU18: located in, HDA PMID:17951448
- BGLU8: located in, IDA PMID:28045983
- BGLU9: located in, IDA PMID:12154131
- BIGYIN: located in, IDA PMID:18785999; IDA PMID:20179140; IEA
- BIOF: located in, IDA PMID:21730067; IEA
- BSL3: located in, HDA PMID:28887381
- BZO1: is active in, IBA | located in, IDA PMID:24130194; IEA; ISS PMID:17651367
- C4H (cinnamate-4-hydroxylase): located in, HDA PMID:28887381
- CAM5: located in, HDA PMID:28887381
- CAT1: is active in, IBA | located in, TAS PMID:12943550; HDA PMID:17951448
- CAT2: is active in, IBA | located in, HDA PMID:17951448
- CAT3: is active in, IBA | located in, IDA PMID:12154131; HDA PMID:17951448; EXP PMID:25700484; TAS PMID:8819328; 1 more
- CCR1: located in, HDA PMID:17951448
- CIPK3: located in, HDA PMID:28887381
- CKS1: located in, HDA PMID:28887381
- CP1: located in, IDA PMID:24130194
- CPK1: located in, IDA PMID:12913141
- CPN60A (chaperonin-60alpha): located in, HDA PMID:28887381
- CRB: located in, HDA PMID:17951448
- CSD3: located in, HDA PMID:17951448; NAS PMID:9765550; IEA
- CSY1: located in, IEA; ISS PMID:15923350
- CSY2: located in, IDA PMID:15923350; IEA
- CSY3: located in, IDA PMID:15923350; HDA PMID:17951448; IEA
- CYP5: located in, HDA PMID:28887381
- DAL1: located in, IDA PMID:27799549
- DCI1: is active in, IBA | located in, IDA PMID:16040662; HDA PMID:17951448; IEA
- DEG15: is active in, IBA | located in, EXP PMID:15333753; IDA PMID:18952862; IEA
- DHAR1: located in, IDA PMID:19329564; IEA
- DHNAT1 (Thioesterase superfamily protein): is active in, IBA | located in, EXP PMID:19329564; IDA PMID:22372525; IEA
- DHNAT2: is active in, IBA | located in, IDA PMID:22372525; IDA PMID:28352967
- DRP3A: is active in, IBA | located in, EXP PMID:18539750; IDA PMID:19144001; IDA PMID:20179140; IEA
- DRP3B: is active in, IBA | located in, IDA PMID:18785999; IDA PMID:19144001; IDA PMID:20179140; IEA
- ECH2: is active in, IBA | located in, IDA PMID:16982622; HDA PMID:17951448; IEA
- ECHIA: located in, HDA PMID:17951448; IEA
- ECHID: is active in, IBA | located in, HDA PMID:17951448; IDA PMID:20150517; IEA
- ECI1: is active in, IBA | located in, HDA PMID:17951448; EXP PMID:18657232; IEA
- EMB2024: located in, HDA PMID:17951448; IDA PMID:24008768; IEA
- EMB3147 (EMBRYO DEFECTIVE 3147): located in, HDA PMID:28887381
- ENOC: located in, HDA PMID:28887381
- ESM1 (GDSL-like lipase/acylhydrolase superfamily protein): located in, HDA PMID:17951448
- FC2: located in, HDA PMID:28887381
- FIS1B: located in, IDA PMID:18785999; IEA
- G6PD1: located in, EXP PMID:21309870; IEA
- GAPC2: located in, IDA PMID:24130194
- GGT1: located in, IDA PMID:12154131; IDA PMID:12529529; IDA PMID:12631323; HDA PMID:17951448; 1 more
- GLX1: is active in, IBA | located in, IDA PMID:20009535
- GOX1: is active in, IBA | located in, HDA PMID:17951448; IEA
- GOX2: is active in, IBA | located in, HDA PMID:17951448; IEA
- GOX3: is active in, IBA | located in, HDA PMID:17951448; IDA PMID:24130194; IEA
- GP ALPHA 1: located in, HDA PMID:28887381
- GPT1: located in, IDA PMID:15722468
- GPX2: located in, HDA PMID:28887381
- GR1: located in, HDA PMID:17951448
- GRP7: located in, HDA PMID:17951448
- GRV2: located in, HDA PMID:28887381
- GRXC1: located in, IDA PMID:32111666
- GSTF10: located in, HDA PMID:28887381
- GSTF9: located in, HDA PMID:28887381
- GSTL2: located in, IDA PMID:29877633
- GSTT1: located in, HDA PMID:17951448; IEA
- GSTU5: located in, HDA PMID:28887381
- GSTU6: located in, HDA PMID:28887381
- HAOX1: located in, IDA PMID:29877633; IEA
- HAOX2: located in, IDA PMID:19329564; IEA
- HEMD: located in, HDA PMID:28887381
- HINT3: located in, IDA PMID:19329564; IEA
- HINT4: located in, HDA PMID:17951448; IDA PMID:19329564; IEA
- HIS4: located in, HDA PMID:28887381
- HIT3: located in, IDA PMID:19329564; IDA PMID:20009535; IEA
- HOL3: is active in, IBA | located in, IDA PMID:29877633
- HOT5: located in, HDA PMID:17951448
- HPR: located in, IDA PMID:12154131; HDA PMID:17951448; IDA PMID:9177031; IEA
- IBR1: located in, HDA PMID:17951448; IDA PMID:19043666; IEA
- IBR10 (indole-3-butyric acid response 10): is active in, IBA | located in, HDA PMID:17951448; EXP PMID:18657232; IEA
- ICDH: located in, HDA PMID:17951448; IEA
- KAT5: is active in, IBA | located in, HDA PMID:17951448; IEA
- KCS10: located in, HDA PMID:28887381
- KIS: located in, HDA PMID:28887381
- LACS4: colocalizes with, IDA PMID:33631795
- LACS6: located in, IDA PMID:12366803; EXP PMID:12481085; IEA
- LACS7: located in, IDA PMID:12366803; TAS PMID:16256065; HDA PMID:17951448; IEA
- LON2: is active in, IBA | located in, IDA PMID:19329564
- MDAR1: located in, HDA PMID:17951448
- MFP2: is active in, IBA | located in, TAS PMID:10816107; HDA PMID:17951448; IEA
- MIA40: located in, IDA PMID:20829360
- MVD1: located in, IDA PMID:21655959; IEA
- MYA2: located in, IDA PMID:15792961
- NAI2 (DNA topoisomerase-like protein): located in, HDA PMID:17951448
- NDA1: located in, IDA PMID:18703057; IEA
- NDA2 (alternative NAD(P)H dehydrogenase 2): located in, IDA PMID:18703057; IEA
- NDB1: located in, IDA PMID:18703057; IEA
- NDPK1: located in, IDA PMID:19329564; IEA
- NFD2: located in, IDA PMID:33023227
- NQR: located in, HDA PMID:17951448
- OASA1: located in, HDA PMID:17951448
- OEP16-1: located in, HDA PMID:28887381
- OPCL1: is active in, IBA | located in, IDA PMID:16963437; HDA PMID:17951448; IDA PMID:18267944; IEA
- OPR3: is active in, IBA | located in, HDA PMID:17951448; IEA
- PAG1: located in, HDA PMID:28887381
- PAO3: is active in, IBA | located in, IDA PMID:18583528; IEA
- PAO4: is active in, IBA | located in, IDA PMID:18703589; IEA
- PEN2: located in, IDA PMID:16293760; IEA
- PEX10: located in, IDA PMID:16169966
- PEX11A: located in, IDA PMID:20179140; IDA PMID:20826455
- PEX11B: located in, IDA PMID:20179140; IDA PMID:20826455
- PEX11C: located in, IDA PMID:20179140; IDA PMID:20826455
- PEX11D (peroxin 11D): located in, HDA PMID:17951448; IDA PMID:20179140; IDA PMID:20826455
- PEX11E: located in, IDA PMID:20179140; IDA PMID:20826455
- PEX12: located in, IDA PMID:16113209
- PEX14: located in, IDA PMID:11060021; HDA PMID:17951448; IEA
- PEX3: located in, IDA PMID:32111666; IEA
- PEX3-1: located in, IDA PMID:32111666; IEA
- PGY1: located in, HDA PMID:28887381
- PH1: located in, HDA PMID:28887381
- PKT3: is active in, IBA | located in, EXP PMID:17120136; HDA PMID:17951448; IDA PMID:18931141; EXP PMID:9490742; 1 more
- PKT4: is active in, IBA | located in, HDA PMID:17951448; IEA
- PLA2A: located in, HDA PMID:28887381
- PMD1: located in, IDA PMID:22147290
- PMDH1: located in, IDA PMID:12154131; IDA PMID:17376163; HDA PMID:17951448; IEA
- PMDH2: located in, IDA PMID:17376163; HDA PMID:17951448; IEA
- PME31: located in, IDA PMID:40212536
- PNC1 (peroxisomal adenine nucleotide carrier 1): located in, IDA PMID:19073762; IEA
- PNC2: located in, IDA PMID:19073762; IEA
- PP2A: located in, EXP PMID:25489022; IEA
- PP2A-2: located in, IDA PMID:25489022; IEA
- PP2AA2: located in, EXP PMID:25489022; IEA
- PSBP-2: located in, HDA PMID:28887381
- PUR ALPHA-1: located in, HDA PMID:28887381
- PXN: located in, IDA PMID:21895810
- PYK10: located in, HDA PMID:17951448
- RABA5d: located in, HDA PMID:28887381
- RABC2A: located in, IDA PMID:18703495
- RPK1: located in, HDA PMID:21908688
- RPT2: located in, HDA PMID:28887381
- SAG13: located in, HDA PMID:28887381
- SCO3: located in, IDA PMID:20978221; IEA
- SCP2: located in, IDA PMID:15456765; HDA PMID:17951448; IEA
- scpl20: located in, IDA PMID:24130194
- SDP1: located in, EXP PMID:25775518; IEA
- SDRB: is active in, IBA | located in, HDA PMID:17951448; IEA
- SEH: located in, HDA PMID:28887381
- SKD1: located in, HDA PMID:28887381
- SLP1: is active in, IBA | located in, IDA PMID:12154131
- SOBIR1: located in, HDA PMID:28887381
- SOX: located in, IDA PMID:15653809; HDA PMID:17951448; IEA
- SSE1 (shrunken seed protein (SSE1)): located in, IDA PMID:15173561; IDA PMID:16040658
- TED3: located in, IDA PMID:12130786; IDA PMID:16169966
- TGG1: located in, HDA PMID:17951448
- TGG2: located in, HDA PMID:17951448
- TIM10: located in, HDA PMID:28887381
- TPS12: located in, IDA PMID:12154131
- TRI: located in, HDA PMID:28887381
- TSA1: located in, HDA PMID:17951448; IDA PMID:29877633
- TTL: located in, HDA PMID:17951448; IDA PMID:20511299; IEA
- TUB7 (tubulin beta-7 chain): located in, HDA PMID:28887381
- UBA1: located in, HDA PMID:28887381
- UGT74D1: located in, HDA PMID:28887381
- UP6: located in, IDA PMID:20009535
- UXS6: located in, HDA PMID:28887381
- VAR2: located in, HDA PMID:28887381
- VAT1: located in, IDA PMID:28388946; IEA
- WEB1: located in, HDA PMID:28887381

Genes annotated directly: located in, IEA (43):
AAE17, AT1G01355, AT1G06925, AT1G24256, AT2G15560, AT2G19890, AT2G30650, AT2G30660, AT2G41790, AT3G06690, AT3G13280, AT3G56730, AT3G60940, AT3G61028, AT3G61090, AT3G61100, AT3G62050, AT3G62200, AT3G62460, AT3G62850, AT4G20480, AT4G30760, AT5G09840, AT5G35640, AT5G37670,
AT5G39640, AT5G61180, AT5G61190, AT5G64450, AT5G64590, AT5G64710, CHY1, EDA32, GSTT2, IBR3, NDB2, NDB3, NDB4, PEX1, PEX13, PEX19-1, PEX19-2, PEX5

Genes annotated directly: is active in, IBA | located in, IEA (9):
PAO2, ACX6, ACX5, AT1G20480, AT1G20500, AT1G20490, AAE11, ACX3, AAE12

Genes annotated directly: is active in, IBA (12):
- AT2G07640 (NAD(P)-binding Rossmann-fold superfamily protein)
- AT1G75960 (AMP-dependent synthetase and ligase family protein)
- AT1G21530 (AMP-dependent synthetase and ligase family protein)
- NUDX19 (nudix hydrolase homolog 19)
- VPS34 (vacuolar protein sorting 34)
- PEX4 (peroxin4)
- AT2G17650 (AMP-dependent synthetase and ligase family protein)
- AT1G68270 (AMP-dependent synthetase and ligase family protein)
- AT1G76290 (AMP-dependent synthetase and ligase family protein)
- AAE2 (AMP-dependent synthetase and ligase family protein)
- AT1G21540 (AMP-dependent synthetase and ligase family protein)
- AT5G16340 (AMP-dependent synthetase and ligase family protein)

Shown not to apply (6):
- AT5G51620 : located in, IDA PMID:28352967
- AT3G50170 : located in, IDA PMID:28352967
- AT5G38590 : located in, IDA PMID:28352967
- HMG1 (hydroxy methylglutaryl CoA reductase 1)
- DHNAT2 : located in, IDA PMID:28352967
- HCD1 (3-hydroxyacyl-CoA dehydratase 1): located in, IDA PMID:18657232

Further genes annotated to more specific terms (16):
ACBP2, ACS, AT1G71870, AT1G73970, AT4G00520, GPK1, HMG1, HMG2, ICL, MDAR4, MLS, NUDT11, PEX22, PEX6, PEX7, PMP22
